# ZSCAN5B (zinc finger and SCAN domain containing 5B)

Organism: Homo sapiens
Source: ChEA3 tissue library, lung
Content: genes co-expressed with the factor in samples of this tissue

Co-expressed genes (300):
KRT8P27, MTND4P25, GSTM5P1, BRDTP1, OR4D8P, THUMPD3P1, MRPS18BP2, BTBD7P2, MTND2P19, RP6-99M1.1, RP11-432M8.4, RP1-69B13.2, SCML2P1, RP11-568G20.2, AC104651.3, RP11-163O19.16, SRPK2P1, NPM1P45, RP11-284B18.3, PGGT1BP1, RP11-40H19.1, OR4K16P, MS4A13, SLC7A15P, OR1X1P,
RP3-340H11.2, GS1-388B5.3, OR2J4P, HMGB3P5, OR51N1P, CTC-830E23.1, OR7E8P, HNRNPA1P37, OR6C71P, AC005351.1, KRT43P, ZP4, ARL2BPP6, RPS4XP13, PLSCR5, RP11-107P7.6, PRAMEF4, RP11-44N17.1, RP11-355B11.1, RP11-529A4.9, OR51H2P, OR10J3, RP11-643G16.3, RP11-197P3.1, OR10Y1P,
ZNF679, NRBF2P2, NPM1P35, ADAD1, VTA1P1, PSMA2P1, OCM2, AGXT2, AP000275.64, RP3-435K13.1, PRAMEF8, OR6D1P, BRD7P6, ARF4P3, OR4A6P, RP11-61G24.1, SLC9B1P4, RP11-93I21.2, FCF1P10, OR4N1P, OR7E85P, RP11-404F10.5, PPP1R26P2, POTEB3, OR6C6,
CLEC2L, MROH2B, OR2T3, VN1R12P, RP11-651J20.1, TPPP2, GOLGA6L2, OR8I1P, RP11-185N2.1, OOSP1P2, ZIM2, RP11-560A7.1, RP11-554D14.5, RPL17P17, HADHAP1, THAP12P4, RP11-536C10.26, OR5AK3P, ADAM18, LRIT1, CCNB1IP1P2, RERGL, RNF19BPX, RP11-467L19.8, ILF2P2,
MTND6P17, ZFP2, NRGN, OR2T27, FAM90A13, PABPC1P7, FAM197Y2, BNIP3P41, HNF4GP1, RAB11AP2, RP11-1217F2.17, TSPY7P, SSX3, OR4F13P, OR10J7P, RP5-1092L12.2, SPATA31D5P, SPZ1, GOLGA2P1, DNAJC4, NAMPTP2, MTATP6P18, RP11-290H9.2, VWC2L, RP5-1121H13.1,
NLRP9, YWHAQP7, OTUD4P1, ZSWIM5P1, TMC3, MBD3L1, POM121L12, OR11G2, RP11-427E4.1, GGTA1P, RP6-22P16.1, AP1S2, CTB-49A3.1, AC062016.2, TRIM53BP, CH507-154B10.3, SPANXN1, OR6C66P, ENTHD1, TMIGD1, NMBR, RP11-321E2.2, ARHGAP42P1, SUCLA2P2, UBQLN3,
CLCA3P, C9orf153, RFC5P1, PLAAT1, RP1-321E8.4, RP4-800O15.3, AGBL5, ESRRAP2, SCLT1, METTL21EP, OFD1P17, FKBP1B, MUSTN1, ANKRD18DP, RP11-45H22.1, BBLN, PNLIP, VDAC1P9, MS4A18, TUBA8, LECT2, HSPA8P17, GP9, GLYCAM1, NANOS2,
OSBPL9P1, SMYD1, PABPC1P13, TBX22, RP13-644M16.1, PAICSP6, C16orf86, SEPTIN5, MLH3, TMEM132B, OR5V1, RP11-123C5.5, USP17L22, DOCK11P1, CTD-2542C24.14, BORCS6, HTR1E, OR2J2, KRT127P, NIPSNAP3B, ZACNP1, ZNHIT1P1, USP17L14P, FAUP2, RP11-632K20.7,
CFAP161, SPDYC, PTCRA, ZMYND12, CNGB3, RP11-137N23.1, GOLGA6D, LALBA, C1QTNF9, DDX11L10, CCT8L2, CHRFAM7A, DDX11L9, ZNF285CP, OR2H1, SLC35F4, JSRP1, GOT1L1, LYRM1, MED15P1, RP11-160C18.5, HYAL3, RPL23AP49, SUN5, OR12D1,
GPX1, C18orf63, C10orf53, MFSD2B, OTOA, RP11-440D17.2, AE000660.4, SCN1B, RP11-73B8.2, RP11-707M1.9, CTAGE1, TREML1, NDUFAF3, CETP, PCYOX1L, THEM5, RP11-356M20.1, RP3-476K8.4, RPSAP40, TMEM219, RAB32, TRPC2, RP11-574M7.1, CTXN2, USP17L6P,
TBC1D3P5, MCUR1, MTCO2P22, AGGF1P9, PABPC1P12, RPL29P32, CCDC148, FAM81B, PRKAR1B, CUBNP1, KCNMB1, DUX4L8, AKR1B1P2, SPATA31E2P, KNCN, AC004899.3, C12orf75, NCBP2L, TPTE2P1, CTD-3116E22.6, RP11-589C21.1, NPAP1P6, SGO1P2, SMIM5, RPSAP2,
OR10H4, UBE2U, RP11-618I10.2, OR7E97P, DYNLRB1, RP11-597A11.3, RP11-274E7.1, MAP3K7CL, OR2B3, CAMTA1, RP11-803B1.2, LRRC9, LY6G6F, LAMTOR1, RP1-288M22.1, AP000350.10, KLF18, MIR1199, RP11-1149M3.2, FAM8A2P, OR14I1, PLA2G12A, AL356053.1, CLCN3P1, SDAD1P4
